# Chromosome Breakage

Organism: Homo sapiens
Source: DisGeNET, curated associations
Class: Cell or Molecular Dysfunction

Associated genes (14):
- BRCA1 (BRCA1 DNA repair associated): score 0.40; CTD; 1 papers
- CAT (catalase): score 0.30; CTD; 1 papers
- CD40LG (CD40 ligand): score 0.30; CTD; 1 papers
- DDX11 (DEAD/H-box helicase 11): score 0.30; CTD; 1 papers
- DFFB (DNA fragmentation factor subunit beta): score 0.30; CTD; 1 papers
- EZH2 (enhancer of zeste 2 polycomb repressive complex 2 subunit): score 0.30; CTD; 1 papers
- GSTM1 (glutathione S-transferase mu 1): score 0.30; CTD; 1 papers
- H2AX (H2A.X variant histone): score 0.30; CTD; 1 papers
- IL4 (interleukin 4): score 0.30; CTD; 1 papers
- MYC (MYC proto-oncogene, bHLH transcription factor): score 0.30; CTD; 1 papers
- NFE2L2 (NFE2 like bZIP transcription factor 2): score 0.30; CTD; 1 papers
- SUV39H1 (SUV39H1 histone lysine methyltransferase): score 0.30; CTD; 1 papers
- EHMT2 (euchromatic histone lysine methyltransferase 2): score 0.30; CTD; 1 papers
- CDKN2B-AS1 (CDKN2B and CDKN2A antisense cis and trans regulatory RNA 1): score 0.30; CTD; 1 papers

UMLS: C0376628
